# ZNF557 (zinc finger protein 557)

Organism: Homo sapiens
Source: ChEA3 tissue library, colon
Content: genes co-expressed with the factor in samples of this tissue

Co-expressed genes (300):
USP8, ZNF430, PGBD4, MTRFR, ZNF445, MTO1, MCF2L2, ZNF555, ZNF713, ZNF562, C2orf81, CFAP251, FAM228B, NPFFR1, CLN5, SSTR2, NRDE2, CATSPERG, SCD5, METTL8, HNRNPA1P54, ACBD7, CACNA1A, SLC35E3, FAM221A,
LCLAT1, MORN3, XRCC2, ADGRD2, YWHAQP5, CCDC122, SRD5A1, SAG, WDR31, KIR3DX1, PLEKHD1, ZKSCAN3, DNAL1, ZNF431, SFXN2, RP5-1000K24.2, CYB5R5, THAP6, ZNF714, RILPL1, MLANA, INTU, ZNF37A, OLA1P3, FAM227A,
CCDC144A, PDE12, ZNF426, CFAP74, ZNF26, KIF6, METTL6, LYRM7, PCDHA4, KCNB1, ZNF527, ZSCAN30, KCNA7, KLRD1, ZNF382, PKD1L2, AP4S1, SLC1A6, CYP4F8, C12orf60, CRPPA, RNFT2, RP11-307A17.2, SPATA6L, DNTTIP2,
KIN, NANOG, NME7, DENND2C, CSPG4P12, ETFBKMT, HTN1, ZNF891, ST8SIA5, GALR1, ADAM32, CCL16, ZNF99, ALG11, TOGARAM2, CIMIP5, ZFP42, CACNG8, ASB3, DRC8, TCEANC2, PUS7L, TMEM192, C2orf92, ZNF850,
SLFN12L, TNFRSF9, CA5B, ZNF780A, ZNF37BP, RPS6KA5, CFAP92, TCF23, GLB1L3, RP11-169L17.3, ZNF667, RP11-58E21.1, HINFP, ZNF716, CYP1A2, TTC7B, MEIOC, KYNU, ZBTB8B, MYLK3, FCF1, RP11-111M22.2, RBM28, SLC27A5, TMEM116,
CHST12, CFAP221, SCAND2P, DMC1, KIAA2012, EFCAB6, ORC4, GPR137C, TCAF2, CTCFL, SLC36A2, TMC2, SCLY, ZNF765, P2RX5-TAX1BP3, SHISA9, FGF13, TSPAN10, EIF4E, TEX9, ZNF791, SMAD2, PPP5D1P, CCDC30, SEC14L6,
LDHAL6CP, SCRG1, ZNF774, ZNF674, WTIP, GPALPP1, CCDC125, SCAI, ZNF766, GRM6, RAD51D, L2HGDH, TCTN1, ZNF419, SLC4A5, ZNF225, RBM22P2, SLC7A14, FTO, POU5F2, CFAP69, ZNF8, CYP3A43, CFAP107, PLA2G2C,
ORC6, ABCB9, FBXO15, RP11-586D19.1, ZNF670-ZNF695, GVQW1, RHD, SLC36A3, ABRAXAS1, ZYG11A, ADAMTS16, ZDHHC15, TMEM78, KCNJ14, ERVW-1, FRRS1L, KAT7, TRIM72, CCDC144BP, TRMT9B, TRIM73, NWD1, AP006285.1, AP006285.2, AP003068.18,
AP002962.1, AL023806.1, TRAPPC2, ZNF483, PCDHA9, ZNF493, FAM151B, TMEM213, OPRM1, ATXN3, UNC80, CHRNB4, MED28, TMEM68, KCNG4, PAAF1, FAM241A, CNDP1, ZNF726, OR7D2, WDPCP, EYS, SLC19A4P, SLC4A8, CRYBB2P1,
CCDC144CP, SPTLC3, CRX, ZBTB8A, FRK, OPA3, BSND, SPEF2, NPHP1, C12orf76, ZNF826P, ZNF788P, AC110926.4, ZNF200, A2ML1, POLN, DDHD1, ZNHIT3, ZNF793, CYP46A1, HELB, ZNF554, FAM153CP, CSMD3, STK33,
DBT, ZNF843, TMPRSS11B, RP11-74M13.4, CA6, YAF2, GTF2IP7, CCDC38, UNC13C, MGAT4C, TPTE2P2, PSPN, HTN3, NEK5, FBXO48, AC008072.1, TPH2, CTD-2554C21.2, CEACAM22P, RPAP2, STK3, CASP14, TIGD1, NOS2P3, TBC1D7,
ZNF626, MOBP, LIN28A, AGO3, AVL9, XKR5, VWA5B1, RP11-77H9.1, ZNF383, TERB1, LYRM4, CEP43, PLEKHA5, ZNF620, PGBD2, CLLU1, CD300LD, AC009060.1, KCNV1, ZC3H11D, RP11-484L7.2, CORIN, PRND, IFT22, RCN2
